# regulation of amyloid precursor protein biosynthetic process

Organism: Macaca mulatta
Source: Gene Ontology annotations
Aspect: biological process
Evidence codes: IBA biological aspect of ancestor; IEA electronic annotation

Any process that modulates the frequency, rate or extent of the chemical reactions and pathways resulting in the formation of amyloid precursor protein (APP), the precursor of amyloid-beta.

Genes annotated directly (3):
- NECAB1 (N-terminal EF-hand calcium binding protein 1): involved in, IBA
- NECAB2 (N-terminal EF-hand calcium binding protein 2): involved in, IBA
- NECAB3 (N-terminal EF-hand calcium binding protein 3): involved in, IBA; IEA

Further genes annotated to more specific terms (9):
- ABCA2 (ATP binding cassette subfamily A member 2)
- ADAM10 (ADAM metallopeptidase domain 10)
- BACE2 (beta-secretase 2)
- GDPD5 (glycerophosphodiester phosphodiesterase domain containing 5)
- ITM2A (integral membrane protein 2A)
- ITM2B (integral membrane protein 2B)
- ITM2C (integral membrane protein 2C)
- RECK (reversion inducing cysteine rich protein with kazal motifs)
- SOAT1 (sterol O-acyltransferase 1)

Identifier: GO:0042984
Synonyms: regulation of amyloid precursor protein anabolism; regulation of amyloid precursor protein biosynthesis; regulation of amyloid precursor protein formation; regulation of amyloid precursor protein synthesis; regulation of APP biosynthesis; regulation of APP biosynthetic process
Parent terms: is a regulation of glycoprotein biosynthetic process
Regulates: regulates amyloid precursor protein biosynthetic process
Child terms with annotated genes: negative regulation of amyloid precursor protein biosynthetic process (6); positive regulation of amyloid precursor protein biosynthetic process (3)
